# ITGB8

Organism: Homo sapiens
Source: miEAA, miRTarBase mature

microRNAs (64):
hsa-miR-145-5p, hsa-miR-152-3p, hsa-miR-652-5p, hsa-miR-548b-5p, hsa-miR-548a-5p, hsa-miR-548aq-5p, hsa-miR-363-3p, hsa-miR-25-3p, hsa-miR-559, hsa-miR-17-5p, hsa-miR-548ay-5p, hsa-miR-548ae-5p, hsa-miR-20a-5p, hsa-miR-186-5p, hsa-miR-548l, hsa-miR-548o-5p, hsa-miR-548au-5p, hsa-miR-367-3p, hsa-miR-302f, hsa-miR-548y, hsa-miR-548c-5p, hsa-miR-548w, hsa-miR-656-3p, hsa-miR-548h-5p, hsa-miR-154-3p,
hsa-miR-548bb-5p, hsa-miR-19b-1-5p, hsa-miR-548am-5p, hsa-miR-6847-5p, hsa-miR-92a-3p, hsa-miR-548ap-5p, hsa-miR-548d-5p, hsa-miR-548ak, hsa-miR-548j-5p, hsa-miR-1279, hsa-miR-5094, hsa-miR-3133, hsa-miR-3613-3p, hsa-miR-6507-5p, hsa-miR-548as-5p, hsa-miR-548ad-5p, hsa-miR-93-5p, hsa-miR-590-5p, hsa-miR-548n, hsa-miR-148b-3p, hsa-miR-548ab, hsa-miR-6515-3p, hsa-miR-92b-3p, hsa-miR-7703, hsa-miR-4325,
hsa-miR-548ar-5p, hsa-miR-376b-3p, hsa-miR-21-5p, hsa-miR-487a-3p, hsa-miR-548i, hsa-miR-576-5p, hsa-miR-148a-3p, hsa-miR-4257, hsa-miR-335-5p, hsa-miR-376a-3p, hsa-miR-4668-5p, hsa-miR-32-5p, hsa-miR-4263, hsa-miR-4501
